GW810372X
Homo sapiens, Probes & Drugs

Targets (8):
- AGK (acylglycerol kinase): inhibitor; biochemical pActivity 5.64
- CDK2 (cyclin dependent kinase 2): biochemical pActivity 6.71
- CDKL5 (cyclin dependent kinase like 5): inhibitor; biochemical pActivity 5.73
- CLK1 (CDC like kinase 1): inhibitor; biochemical pActivity 7.08
- CLK2 (CDC like kinase 2): inhibitor; biochemical pActivity 7.7
- CLK4 (CDC like kinase 4): inhibitor; biochemical pActivity 6.92
- GSK3B (glycogen synthase kinase 3 beta): inhibitor; biochemical pActivity 7.3
- HIPK1 (homeodomain interacting protein kinase 1): inhibitor
